Gene-disease associations from all sources, text mining included, DisGeNET
Organism: Homo sapiens

Elevated plasma citrulline: SLC7A7, SLC25A13
Elevated plasma pyrophosphate: ALPL
Elevated propionylcarnitine level: MMAA
Elevated proportion of CD4-negative, CD8-negative, alpha-beta regulatory T cells: FAS, FASLG, CASP10, PRKCD, RASGRP1
Elevated pulmonary artery pressure: CAV1
Elevated red cell adenosine deaminase activity: RPL15, RPS19, RPS29
Elevated right atrial pressure: BMPR2
Elevated serum 11-deoxycortisol: TP53
Elevated serum acid phosphatase: CA2, CLCN7, OCRL, TNFRSF11B
Elevated serum transaminases during infections: ALG6, COG8
Elevated sweat chloride: CFTR, FCGR2A, FUCA1, TGFB1
Elevated tissue non-specific alkaline phosphatase: ESR1
Elevated transferrin saturation: PKLR, HAMP, HJV
Elevated urinary 3-hydroxybutyric acid: ACADM
Elevated urinary N,N-dimethylglycine level: DMGDH
Elevated urinary delta-aminolevulinic acid: ALAD, FAH, HMBS
Elevated urinary homovanillic acid: KIF1B
Elevated urinary vanillylmandelic acid: RET, KIF1B
Elevated urine pyrophosphate: ALPL
Elliptical nystagmus: SEPSECS
Elliptocytosis 1: EPB41
Elongated radius: LMX1B
Elongated sella turcica: NOTCH2
Emberger Syndrome: GATA2, FLT3LG
Embolic stroke of undetermined source: F10, ARSA, CD55, SERPINA5
Embolism: PLAT, F2, F5
Embolism and Thrombosis: PLAT
Embolism, Amniotic Fluid: SERPING1
Embolism, Paradoxical: A2M, F2, F5, PLAT, C20orf181
Embolus: PLAT
Embryonic cyst: ANO1
Emergence Delirium: ARSA, BCHE
Emery-Dreifuss Muscular Dystrophy 3: LMNA
Emery-Dreifuss Muscular Dystrophy 4: SYNE1
Emery-Dreifuss Muscular Dystrophy 6, X-Linked: FHL1
Emotional disorder: OSR1
Emotional impulsivity: SLC6A4
Emphysema or COPD: ELN, SERPINA1, SET
Emphysematous pyelonephritis: NHS
Empty Sella Syndrome: VSX1, GH1, IGF1, PRL
